Skin cell, Embryo
Mus musculus, CellMarker 2.0

Papers: Single cell RNA-sequencing reveals cellular heterogeneity and trajectories of lineage specification during murine embryonic limb development. Matrix biology : journal of the International Society for Matrix Biology 2019 (PMID 31874220)
Tissue: Embryo
Condition: normal

Marker genes (1):
- Krt14 (keratin 14): experiment (PMID 31874220)
